Organism: Candida albicans SC5314
Source: Candida Genome Database phenotype annotations

Genes whose perturbation gives this phenotype (30):
- HSP90 (Hsp90 family chaperone): reduction of function, homozygous diploid, classical genetics PMID:39908105
- PGA4 (1,3-beta-glucanosyltransferase): null, homozygous diploid, classical genetics PMID:18765290
- CDR2 (Cdr2p): overexpression, heterozygous diploid, classical genetics PMID:12657057
- AHR1 (Zn(II)2Cys6 transcription factor AHR1): null, homozygous diploid, systematic mutation set PMID:22581526
- RCA1 (Rca1p): null, homozygous diploid, systematic mutation set PMID:22581526
- SFP1 (zinc-coordinating transcription factor): null, homozygous diploid, classical genetics, MIC50 0.25; MIC90 >8 PMID:36422017
- PEX8 (Pex8p): null, homozygous diploid, classical genetics PMID:41874383
- MSU1 (Msu1p): null, homozygous diploid, classical genetics PMID:29203491
- CAALFM_C208100WA (uncharacterized protein): null, homozygous diploid, classical genetics PMID:27121326
- CAALFM_C110320WA (N-acetylglucosaminylphosphatidylinositol deacetylase): null, homozygous diploid, classical genetics PMID:29203491
- GSC1 (1,3-beta-glucan synthase): unspecified, unknown ploidy, classical genetics PMID:16716141; unspecified, unknown ploidy, classical genetics PMID:15793151; unspecified, unknown ploidy, classical genetics PMID:16723566
- SSB1 (Hsp70 family ATPase): reduction of function, homozygous diploid, classical genetics PMID:39908105
- SIT1 (siderophore transporter): null, homozygous diploid, classical genetics, for 48 h PMID:41609499
- TOP2 (DNA topoisomerase 2): null, homozygous diploid, classical genetics PMID:20223895
- PHR1 (Phr1p): null, homozygous diploid, classical genetics PMID:18765290
- CHO1 (CDP-diacylglycerol-serine O-phosphatidyltransferase): null, homozygous diploid, classical genetics PMID:20132453
- DFG5 (putative mannan endo-1,6-alpha-mannosidase): null, homozygous diploid, classical genetics PMID:29203491; null, homozygous diploid, classical genetics PMID:18765290
- GSL2 (Gsl2p): null, homozygous diploid, classical genetics PMID:29358288
- ALO1 (D-arabinono-1,4-lactone oxidase): null, homozygous diploid, classical genetics PMID:29203491
- ZCF3 (Zcf3p): null, homozygous diploid, systematic mutation set PMID:22581526
- AIF1: null, homozygous diploid, classical genetics PMID:28357223
- DEF1 (Def1p): null, homozygous diploid, classical genetics, filamentous cells appear to be more sensitive than yeast-form cells PMID:19057660
- HFL1 (DNA polymerase epsilon noncatalytic subunit): null, homozygous diploid, classical genetics PMID:38535230
- REV1: null, homozygous diploid, classical genetics PMID:39619432
- DPB4 (DNA polymerase epsilon noncatalytic subunit): null, homozygous diploid, classical genetics PMID:38535230
- ITR1 (myo-inositol transporter): null, homozygous diploid, classical genetics PMID:29203491
- PGA62 (Pga62p): null, homozygous diploid, classical genetics PMID:18765290
- GSL1 (Gsl1p): null, homozygous diploid, classical genetics PMID:29358288
- ZCF24 (Zcf24p): null, homozygous diploid, classical genetics, increased resistance to caspofungin in the presence of lactate but not glucose PMID:36545847
- ESA1 (NuA4 histone acetyltransferase complex catalytic subunit): null, homozygous diploid, classical genetics PMID:23355007

Phenotype: resistance to chemicals: increased (caspofungin)
Parent terms: is a resistance to chemicals: increased
